# 18332228-TableS6

Organism: Homo sapiens
Source: Harmonizome dataset GeneSigDB Published Gene Signatures
Set type: PubMedID
Association: gene-PubMedID associations by PubMedID of publication reporting gene signature
Measurement: association by data aggregation

Genes (20):
ABCA1, ASNS, CA12, CAMK2N1, CHAC1, CKB, COL8A1, CRYAB, DKK1, FST, HAS2, INHBA, MSC, PLAU, PSAT1, SESN2, SOBP, THBS2, TNC, TRIB3

Study: PMID:18332228
Link: http://genesigdb.org/genesigdb/signaturedetail.jsp?signatureId=18332228-TableS6
